Organism: Mus musculus
Source: Gene Ontology annotations
Aspect: biological process
Evidence codes: IEA electronic annotation; ISO sequence orthology

Genes annotated directly (1):
- Hfe (homeostatic iron regulator): involved in, IEA; ISO

GO term: negative regulation of antigen processing and presentation of endogenous peptide antigen via MHC class I
Any process that stops, prevents or reduces the frequency, rate or extent of antigen processing and presentation of endogenous peptide antigen via MHC class I.
Identifier: GO:1904283
Synonyms: down regulation of antigen processing and presentation of endogenous peptide antigen via MHC class I; down regulation of endogenous peptide antigen processing and presentation via MHC class I; down-regulation of antigen processing and presentation of endogenous peptide antigen via MHC class I; down-regulation of endogenous peptide antigen processing and presentation via MHC class I; downregulation of antigen processing and presentation of endogenous peptide antigen via MHC class I; downregulation of endogenous peptide antigen processing and presentation via MHC class I
Parent terms: is a negative regulation of antigen processing and presentation of peptide antigen via MHC class I; is a regulation of antigen processing and presentation of endogenous peptide antigen via MHC class I
Regulates: negatively regulates antigen processing and presentation of endogenous peptide antigen via MHC class I
